# cysteine-type peptidase activity (GO:0008234)

Organism: Caenorhabditis elegans
Source: WormEnrichr library Coexpression Predicted GO Molecular Function 2018
Set type: genes predicted for the term from their co-expression with genes already linked to it

Genes (168):
aat-6, abhd-3.2, abt-4, AC3.5, acl-12, acl-7, aco-2, acox-1.4, acox-1.5, ads-1, alh-1, alh-11, alh-3, amt-4, anp-1, apy-1, aqp-1, aqp-8, asah-1, asm-2, asp-1, asp-17, asp-2, asp-3, asp-4,
asp-5, asp-6, B0303.11, bcat-1, bcmo-2, best-7, C26B9.5, C31H5.6, C38H2.2, ceeh-1, ceeh-2, cest-1.1, cest-1.2, cest-13, cest-2.2, cgt-2, cpl-1, cpr-1, cpr-4, cpr-6, cpr-9, cpz-1, cpz-2, csq-1, ctl-2,
ctsa-1.1, ctsa-1.2, ctsa-2, cyp-33C7, cyp-33C9, cyp-34A8, cyp-34A9, cyp-35A2, D2030.2, dach-1, dhs-3, drd-1, ech-7, elo-2, elo-5, elo-6, endu-1, eppl-1, exc-15, F09C8.1, F11F1.1, F19C7.2, F32H5.1, F35C8.5, F56F10.1,
fard-1, fat-2, fat-3, fat-4, fat-6, fce-1, fshr-1, gba-1, gba-4, gcp-2.1, gcst-1, ges-1, glc-1, gldc-1, glna-1, glt-1, gly-5, gsy-1, gta-1, haf-4, hizr-1, hmit-1.3, inx-8, inx-9, ipgm-1,
ipla-1, itr-1, ivd-1, K07E3.4, K12H4.7, kat-1, kcc-1, kdin-1, kgb-2, klo-1, klo-2, lgmn-1, lipl-1, lipl-2, lipl-5, ltah-1.2, men-1, mrp-3, nhr-8, nlp-40, nuo-5, oatr-1, obr-1, osm-11, pbo-4,
pck-2, pcp-1, pcp-3, pept-2, pgp-11, pgp-3, pmt-1, pmt-2, pyk-2, R08F11.1, R09F10.1, rhr-1, rme-1, sma-10, smf-3, spl-1, spl-3, spp-1, spp-5, srp-6, sulp-2, tba-4, tba-7, tpi-1, tsn-1,
ugt-12, ugt-17, ugt-2, ugt-43, ugt-44, ugt-6, vha-6, W02B12.1, W03D8.8, Y105C5A.24, Y18D10A.23, Y32F6A.4, Y32F6A.5, Y40H7A.10, Y47G6A.5, Y51B9A.9, Y7A5A.1, zipt-2.1
